Organism: Homo sapiens
Source: DISEASES (Jensen lab), knowledge channel; confidence from 1 to 5

Genes annotated directly (3):
- GALE (UDP-galactose-4-epimerase): confidence 5, MedlinePlus
- GALT (galactose-1-phosphate uridylyltransferase): confidence 5, MedlinePlus
- GALK1 (galactokinase 1): confidence 5, MedlinePlus

Term: ICD10:E742
